Organism: Drosophila melanogaster
Source: FlyEnrichr library GO Biological Process GeneRIF Predicted zscore
Set type: genes predicted for the term from their co-expression with genes already linked to it

Genes (91):
sNPF, Efr, Rab4, Oamb, Cds, Rop, Diap2, Scsalpha1, slgA, CG5961, futsch, Synj, Nrx-1, ATP6AP2, EndoB, Sik2, mAcon1, Syt4, wkd, Gk1, pHCl-1, miple1, Pde6, SPR, Hcs,
Irk2, unc-104, Scgbeta, cpx, Octalpha2R, Neto, Tusp, ema, Actbeta, fh, Nlg2, Suv3, bchs, Snap25, Fbxl4, ninaB, shi, Cow, Rab3, Schip1, Alk, Vha100-1, RabX4, Aplip1, nSyb,
Kap3, Nep3, porin, tau, jet, Ccdc56, 5-HT2B, alphaSnap, Shal, anchor, CaMKII, stmA, Klp68D, hook, RFeSP, Plc21C, Sirt4, cry, Rim2, SdhB, gzl, GABPI, Sod2, Pmi, Pdfr,
CASK, Klp64D, Amph, List, fwe, comt, per, Appl, Hs3st-A, IscU, Syn, flw, grau, Eno, Rab2, Rheb

Gene set: regulation of mitochondrial fusion (GO:0010635)
